tissue development
Dictyostelium discoideum, Gene Ontology annotations

The process whose specific outcome is the progression of a tissue over time, from its formation to the mature structure.

Identifier: GO:0009888
Synonyms: histogenesis
Parent terms: is a anatomical structure development
Aspect: biological process
Evidence codes: IBA biological aspect of ancestor

Genes annotated directly (1):
- DDB_G0270488 (hypothetical protein): involved in, IBA
